Organism: Mus musculus
Source: Gene Ontology annotations
Aspect: biological process
Evidence codes: IMP mutant phenotype

Genes annotated directly (1):
- Alkbh5 (alkB homolog 5, RNA demethylase): acts upstream of, IMP PMID:35939687

GO term: gamma-delta T cell proliferation
The expansion of a gamma-delta T cell population by cell division.
Identifier: GO:0046630
Synonyms: gamma-delta T lymphocyte proliferation; gamma-delta T-cell proliferation; gamma-delta T-lymphocyte proliferation
Parent terms: is a T cell proliferation; is a gamma-delta T cell activation
